spondylometaphyseal dysplasia corner fracture type
Homo sapiens, Alliance of Genome Resources disease annotations

A spondylometaphyseal dysplasia characterized by flake-like, triangular, or curvilinear ossification centers at the edges of irregular metaphyses that simulate fractures that has material basis in heterozygous mutation in FN1 on chromosome 2q35.

Identifier: DOID:0112297
Synonyms: SMDCF; spondylometaphyseal dysplasia, Sutcliffe type
Parent terms: is a autosomal dominant disease; is a spondylometaphyseal dysplasia; is a Tibial Fractures; is a Growth Disorders
Evidence codes: IAGP association of genotype and phenotype

Associated genes (1):
- FN1 (fibronectin 1): implicated, IAGP
